Organism: Canis lupus familiaris
Source: Gene Ontology annotations
Aspect: cellular component
Evidence codes: IEA electronic annotation

Genes annotated directly: part of, IEA (11):
ATP5MC1, A0A8I3P3A2, ATP5MC2, ATP6V0B, A0A8I3P9E7, ATP5MC3, LOC100685007, LOC102154372, A0A8I3P5G0, ATP6V0C, LOC610725

Further genes annotated to more specific terms (11):
A0A8I3PBP9, A0A8I3PSX8, ATP6V0A1, ATP6V0A2, ATP6V0A4, ATP6V0D1, ATP6V0D2, ATP6V0E1, LOC102152234, RNASEK, TCIRG1

GO term: proton-transporting two-sector ATPase complex, proton-transporting domain
A protein complex that forms part of a proton-transporting two-sector ATPase complex and carries out proton transport across a membrane. The proton-transporting domain (F0, V0, or A0) includes integral and peripheral membrane proteins.
Identifier: GO:0033177
Parent terms: is a membrane protein complex; part of proton-transporting two-sector ATPase complex
Child terms with annotated genes: proton-transporting V-type ATPase, V0 domain (13)
